NIPSNAP2 (Homo sapiens): relations recorded in MSigDB transcription factor motif sets

NIPSNAP2 has its expression controlled by ESRRA; SF1.